Pathway: Signaling by Nuclear Receptors
Species: Rattus norvegicus
Database: Reactome, Enrichment Map gene sets
Identifier: 10185043
Note: members projected from human orthologs

Genes (167):
Abca1, AC109542.1, Adh1c, Adh4, Akr1c1, Akr1c2, Akt1, Akt2, Akt3, Aldh1a1, Aldh1a2, Aldh1a3, Aldh8a1, Areg, Atf2, Btc, Calm3, Carm1, Cav1, Cav2, Cbfb, Ccnt1, Cdk9, Cdkn1b, Cited1,
Crabp1, Crabp2, Crebbp, Cyp26a1, Cyp26b1, Cyp26c1, Ddx5, Dhrs3, Dhrs4, Dhrs9, Dlat, Dld, Egf, Egfr, ENSRNOG00000062927, ENSRNOG00000066901, Ep300, Erbb4, Ereg, Esr1, Esr2, Fabp5, Fkbp4, Fkbp5, Fos,
Foxa1, Foxo3, Gata3, Gnai1, Gnai2, Gnai3, Gnat3, Gps2, Greb1, Gtf2a1, Gtf2a2, Gtf2f1, Gtf2f2, H2ab2, H2ac10, H2ac18, H2ac4, H2aj, H2ax, H2az2, H2bc1, H2bc12, H2bc27, H3c15, H3f3b,
H4c1, Hbegf, Hdac1, Hdac3, Hist1h2bc, Hist1h2bo, Hist1h2bq, Hras, Hsp90aa1, Hsp90ab1, Igf1r, Jun, Kat2b, Kat5, Kdm1a, Kdm4b, Kras, LOC120098305, Mapk1, Mmp2, Mmp3, Mmp7, Mmp9, Ncoa1, Ncoa3,
Ncor2, Nos3, Nr1h2, Nr1h3, Nr5a2, Nras, Nrip1, Pdha1, Pdha1l1, Pdha2, Pdhb, Pdhx, Pdk1, Pdk2, Pdk3, Pdk4, Pdpk1, Pgr, Pik3ca, Pik3r1, Pik3r2, Pik3r3, Polr2a, Polr2b, Polr2c,
Polr2d, Polr2e, Polr2f, Polr2g, Polr2i, Polr2j, Pou2f1, Ppard, Ppp5c, Prkcz, Prmt1, Ptges3, Ptk2, Rara, Rarb, Rarg, Rdh10, Rdh11, Rdh13, Rdh14, Rdh7, Runx1, Rxra, Rxrb, Rxrg,
S1pr3, Sdr16c5, Shc1, Sphk1, Src, Strn, Tbl1x, Tbl1xr1, Tbp, Tgfa, Tle3, Uhmk1, Xpo1, Yy1, Zdhhc21, Zdhhc7, Zfp217
